Disease: esophageal cancer (part 3 of 3)
Species: Homo sapiens
Database: Rat Genome Database disease ontology annotations
Description: A gastrointestinal system cancer that is located in the esophagus.
Identifier: DOID:5041
Synonyms: esophagus cancer; malignant tumor of esophagus
Parent terms: is a gastrointestinal system cancer; is a Esophageal Neoplasms
Child terms with annotated genes: palmoplantar keratoderma-esophageal carcinoma syndrome (1); esophageal carcinoma (241)
Evidence codes: IAGP association of genotype and phenotype; IDA direct assay; IEP expression pattern; IMP mutant phenotype; ISO sequence orthology

Genes annotated directly: IAGP from ClinVar, continued:
TPP1, LCP1, VWA5A, ATG2B, TJP2, ARHGEF10, OTUD4, C22orf23, SSBP3, KLK1, OTUD7B, ATP13A5, KIF1B, ZZZ3, SH2D3C, GRIK5, TSPAN18, ICA1, XPA, NTRK1, GGA1, PER2, SAR1A, AMZ1, IMMT,
WDFY1, PGLYRP3, RNF145, CD93, PTGES3, CCDC178, SOS2, SIDT2, METTL4, PLPBP, ARHGEF12, EFHC2, BMAL2, OSBPL8, TEX101, DMTF1, ZNF445, SASH3, OCEL1, ANKRD34B, ST13, STRN4, SERPINA4, EWSR1, TDP1,
NMRK1, CCAR1, NPAS3, DPPA4, API5, KHDRBS1, MROH6, STYK1, UBE2J1, CENPC, FCGBP, PAPOLG, NRP2, ANKRD6, NBEAL2, NCOR1, COL23A1, PTCH1, ITGAE, C10orf143, PMVK, DNAJC8, ARRDC4, ZNF234, STRA6,
TRDMT1, SELENOK, WIPF2, GRIN2B, LRRCC1, RNF167, CMBL, ALS2CL, TNPO3, GPR158, MYLK2, SUPT7L, MRPL28, SLC12A7, SLC35D1, SPMIP4, EOMES, TRAPPC8, PYGO1, STARD5, RFTN2, SHFL, TCP11L2, TRAF3IP3, GAPDH,
SLC7A6, FBXO28, RASAL2, SLC36A1, PLOD2, YIPF6, SLC35A5, ZFYVE9, CPSF1, KATNBL1, ULK3, COLEC12, PGAP6, ZDHHC17, UBR3, FBN3, CCNL2, MED13, RNASET2, KIF26B, SLC47A2, ACCS, SFT2D1, LEPROTL1, CCR2,
PER1, CIB2, FAM216A, MND1, CYP4B1, ATAD3C, PDE6B, ARIH1, PRKAR2A, ZNF780A, WDR26, INO80, CMA1, SHROOM3, OXA1L, ADTRP, KIF16B, BCL3, RNF40, TNS1, PARP14, MUC2, GSTZ1, HECTD3, DYRK4,
STEAP2, STARD4, DNM1L, ASMT, UGT8, FBXO32, RTKN2, MTREX, KRT5, PXYLP1, TBC1D19, SLC26A7, GGCX, HMGN1, SEC63, MSH2, DGKI, CLASP1, PLEKHN1, RHNO1, SLC9A9, SLC4A8, ZNF600, MFSD2B, ZDHHC23,
TPM3, MUS81, UTY, MIB1, NBAS, SF3A1, CAMTA1, CNBD1, IQSEC3, DCHS2, FCRL6, EIF1, CNTNAP1, AGPAT4, SKA3, SNHG1, MIGA1, FBXO10, NR1D2, CPVL, ALG1, SACK1C, NGEF, PSIP1, UBA6,
EN2, DGCR2, PPFIBP1, AOAH, SPG7, TXNL1, EYA3, DNMT3B, COMMD8, NR2C2, MRPL58, EMC9, KIF4A, DDX31, UBE3B, SEL1L3, DLG5, CBLB, NLRC4, LLGL1, XPNPEP3, CD59, ZC3H14, FHIT, CYP2D6,
DNAJB12, SF1, EDC4, MEOX2, PPP2CA, PTPN14, SCAMP4, TRMT61A, KANSL1, TTBK2, UBXN4, VPS26C, BCAS2, PPM1N, ASPH, CARD6, ATP9B, BTRC, IFI6, XIAP, CCDC51, NUBP2, DCAF8, PGBD5, LINC01545,
ADHFE1, CXXC1, PRXL2C, LAMC3, MUSK, RNF187, AGGF1, LIPN, SON, USP11, TRAPPC9, CECR2, ANO2, ADAM32, UBXN2A, MEA1, ENOSF1, NIN, FOXP4, SLC2A4, DGKZ, OSBPL9, THOC2, CCDC47, KRT79,
ARFGEF1, BATF3, ERBB4, MRPL10, EPYC, ANKUB1, TIMMDC1, RPL12, SNIP1, LEO1, MB21D2, PAG1, UBE2L3, SEPTIN12, LINC03040, SEC23A, POFUT3, WFDC3, FUS, FYB2, STARD9, FAM110A, DPY19L4, PAICS, CDH4,
SF3A3, CHL1, DPY19L1, RNF216, WASL, CYTH3, NADSYN1, ACTR10, TOPBP1, KIAA1217, ZNF18, PDE4C, FSAF1, MED18, ERBIN, THPO, WDR54, EYA2, EIF4G3, BARD1, DOCK11, ACACB, AGAP3, DPYSL3, KIF25-AS1,
MUC5B, LRRC69, RRP7A, NRG1, ELAPOR1, CLEC10A, ERRFI1, ANHX, EXOSC10, UBR5, REV1, ARMC3, STAC3, UNC45A, PLXDC2, USP36, APBB1, DCST2, TRMT13, APBA3, TMEM245, OSBPL6, PKMYT1, PPP2R5A, RHBDF1,
MRPL49, PDE1C, GABRB3, LTA4H, XRRA1, TMEM237, TRIM47, NTSR1, NCOA1, HMBOX1, TRIM29, LMO4, MTSS1, MIDEAS, UNKL, OGFOD2, SRCIN1, CCDC6, PCLAF, CCDC88A, NUP54, ETV1, TEX11, HDLBP, NMUR1,
YJU2B, LPP, TOMM70, SYT8, NOL4, FAHD2B, HJURP, TRPM7, PARL, RMDN3, RPF1, NAGK, FAIM, UHRF2, PLB1, BEAN1, CAMK2G, BTBD10, HERC3, AJAP1, DYSF, TBC1D9, IFITM1, HYAL1, STX10,
NPAS2, GABRP, BTN3A3, PSME4, DRC11, AP1B1, ATG4B, OXR1, KATNAL2, IK, ZNF691, PLA2G6, ASMTL, DDC, RBBP7, NDUFS2, ILF3, RGS12, ZNF446, EXTL1, CATSPER2, CSMD2, DNAH2, ZNF583, IGFBP3,
ARHGAP39, WIZ, FRG1, DUOX1, SPOCK3, CELSR3, PPP1R18, MCCC2, GRIK1, PLA2G4F, CASP1, ABCA3, TRAK2, FXR2, S100A11, PREP, CCDC28A-AS1, MACROH2A1, CACNA1H, TARDBP, FAM120B, SYNJ2, NPEPPS, SIPA1L1, DUSP16,
USP40, RIMS1, SBF2, HKDC1, PDCL3, GPSM1, EMP1, IRAK3, EIF2AK2, GARIN1B, SLC25A25, PKD1L3, SCN7A, SLC25A38, RBM25, JOSD1, L3MBTL3, COL11A1, HAP1, MITF, ECHDC2, ATG2A, PLCD3, COL28A1, STXBP5,
CKAP5, RSPO3, MYOM1, RACGAP1, ADAP1, MED4, ANKS1A, ALKAL1, MAPK10, ZNF99, MAP3K13, SRGAP3, PRB3, TSPAN2, SLX4, USP34, EDEM3, ARHGAP17, IL36B, GARNL3, DNAJC7, DNAJC1, RNF114, TNKS2, MSH4,
SCO1, ACBD6, NR3C1, ATP8B2, PDE4DIP, UBE3D, MAOA, SNX17, FCRL3, MRC2, HDAC1, RGP1, SNAPC1, SMIM1, KLHL28, HPS3, MRPL45, P4HA1, ZNHIT6, CHP1, DGKB, ITGA8, ATP11C, LAPTM5, SLC29A3,
EEF2KMT, SLC27A4, VNN1, NEO1, ANKRD39, PITPNB, WDR3, DNAJA2, MYG1, DDX41, USP9X, CRIP2, SLC66A2, KALRN, CAPZA1, ARHGAP26, MAP3K2, ZNF275, ELP2, SLC18A2, MEF2D, PRRC2A, GDPD1, TNRC18, CEP43,
CFAP47, HCN2, SYCP2, MTF1, PARM1, ESRP2, IL27RA, ARHGAP12, GNG4, BLOC1S2, HARS2, CCDC181, SLCO3A1, NFXL1, PMPCA, SPDYE4, DCXR, SLC17A5, NUPR1, SLC4A2, ADGB, CEP170B, MICAL2, RBP3, EPHA1,
BTG2, ITGB1BP2, IL33R, GNRH1, SAMD13, ACSS3, RCBTB2, CUL5, ZBTB9, ARAF, KRT72, PKD1, ATF2, PPM1F, GPR37, SCIN, GALNT10, PLK2, RIN3, CELSR1, CFAP100, SEZ6L2, PKN1, EMC1, WDR45B,
COL17A1, RUNX2, APOB, SPMIP3, ELL3, MBTD1, ZNF430, STK24, CALN1, UBE2W, GPI, LILRA1, TMT1A, PIWIL2, CDH11, PPP2R5E, HLA-DQA2, GALNS, ZNF536, AFF4, NAP1L4, SEC31A, UROC1, ZDHHC13, CCDC91,
CRYBB3, TNFAIP2, COPE, XRCC5, CBX8, CSMD3, RHBDD3, SECISBP2, SLC35E2B, CDK11B, SPIDR, RPS6KA2, TDRD5, MYO19, TNFRSF10C, DLL4, PRMT2, GPAT4, GGH, RELT, FHIP1B, NEIL1, PHAF1, CNKSR2, SLC5A12,
GZMB, SULT1E1, RCHY1, TIMM10B, PITRM1, CR1, KANK4, OSBPL1A, GPHN, AMTN, HSPA4, MBTPS1, CUL4B, RHEX, RSBN1L, ERN1, NACAD, PHF14, VANGL1, ANGPT4, HDC, DLGAP5, GLS, USP7, XYLT1,
SH3BP4, R3HDM2, DTL, SDHA, PLCL1, DGLUCY, MSR1, PWP1, TPTE, AJUBA, ZMYND15, EMILIN1, IQGAP3, CAV3, PICALM, C1orf159, MTRR, LINC00265, SSB, DNPEP, NAV2, FBLN5, RBBP8, LYPLAL1, SLC1A6,
PTPN11, PGM2L1, PLA2G4C, INTS1, KDM4A, LRCH3, ARPC5L, EFS, NOC2L, MSH3, SYTL5, HGSNAT, NOC3L, TFDP1, HACE1, SUN1, SLC29A4, NDUFA6-DT, RIGI, RGPD6, PEAR1, PUS7L, DROSHA, RANBP10, TMEM207,
UIMC1, FAM216B, TK1, MICALL2, SLC44A1, CIAO1, KIF24, WIPI2, IFT56, SBNO1, UBR7, BAALC, AMT, TNFRSF1B, HNRNPA3, MAP2K1, C1orf162, NOS3, CEACAM5, FAAP24, ARPC3, SLC4A5, TAS1R3, ANP32B, RBFOX3,
B9D1, UBAP2L, SIRT7, XAB2, DGKA, WDR18, TTC28, VPS25, PUM2, CUL9, VPS35L, PNLIPRP1, ZNF141, INSR, NCAPD3, ASAP2, OXSR1, TNK2, LHX6, ROCK1, RHPN1, ERBB2, MDFI, SPATA16, PVR,
DNAAF5, PRKG1, DHX40, EML6, IRF2, ISG20, TMEM161B-DT, ZCCHC4, CCND2, KMT5B, VRK3, BAK1, SLF1, KLHL27, DHX58, GTF3C2, PRLR, ACE2, CPNE9, NAGPA, CLTC, NCAM1, SNRNP200, ZNF776, ZSWIM8,
CRYZL1, ZYG11B, TLN1, TMTC4, ME1, ABCA7, NEDD4L, ERGIC1, ASIC1, PHRF1, HSP90B1, RAB3GAP1, ADGRB2, CBY1, ICMT-DT, MCM5, DDB1, PTMA, AHCYL2, SPTBN2, PLEKHG3, LGR4, NUP155, CCDC81, RMDN1,
LOC100134868, ZNF655, GARS1, PPP3CB, PIWIL3, HACD3, KIF13A, ATP11B, PLA2G3, UGGT2, EEF1AKMT3, ASB13, IGF2R, KCTD3, ZNF492, SRRT, LIMS2, PLEKHF1, GPBP1, RIOK1, PLAGL2, TRAM2, ANKRD46, EPHA6, SULT1C3,
YIPF2, NUP188, LRPAP1, KDELR1, BRCA1, UNC50, NELFCD, TNFRSF19, ADORA2B, LSM14B, MASTL, DPH1, OVGP1, TMEM41B, SAMD4A, ROS1, DPP6, ZNF587, TXLNA, PLCH2, HMGB1, RB1CC1, RALGAPB, SIGLEC16, MTHFD2,
MARCKS, PRKG2, NPTN, MRPS18A, KLK10, DCAF7, ATG4A, HNRNPL, PDIA3, PIGX, SGO2, MUC16, SLCO1A2, CELA2A, CES1, TSNARE1, USP32, NCOA6, GGT5, PHLPP2, CLUH, GBF1, ZCCHC14, GMPS, GTF2IRD2B,
ARMC8, NBPF1, EYS, GANC, TTYH1, TRIM40, COP1, POGZ, BCCIP, STK36, FBXO2, CROCC, DBNL, TMC6, PIBF1, ZFAND1, WDR4, CEP70, KIF15, CCNA1, NUDT12, PAK1IP1, CYB5A, LIPJ, LIMK2,
ALDH18A1, HLA-DQB2, MARK4, RASAL1, FYCO1, GALNT14, TINAG, PCBP3, EHMT2, IRAG1, GRIPAP1, TBK1, PISD, CBARP, PAK2, HLA-C, SFMBT2, UBALD2, IMPA2, COG1, DDR1, XPO4, GUK1, DCAF1, FAF1,
ARFGAP1, LMLN, DOCK8, RANGAP1, AEBP2, PHF20L1, ECM1, PARP6, SFR1, NBR1, PATL1, CEACAM7, RPL10A, WDR59, EDIL3, PDPK1, UBE2H, UBE4A, HID1, MED20, SLC28A1, LRP3, SEMA6D, COPA, AEBP1,
CDK5RAP2, BRWD3, CRYZ, ZNF577, ZDHHC3, SLC9A3, NAE1, MRPS5, ATP8A1, MAP3K8, STK33, NOS1AP, ZDHHC1, TRIM14, SNX24, FASTKD4, LRP12, S100Z, DYNC2I1, CPNE8, NIT2, TRAK1, HNRNPU, SOX8, BSG,
RAB3GAP2, PPP6R2, PRB4, SCAI, PRDM15, AKNA, SOAT1, SLITRK4, RNF19B, PPFIA1, PPRC1, SPATA21, KLHL4, NUDT16L1, TPH2, MED19, MAPK13, EPCIP-AS1, TMTC1, SLC71A2, EP400, NUSAP1, UNC79, COX6B2, MTG2,
FBXL13, NLRC3, FAM162A, CCDC14, GRB7, TAF11, FAM8A1, TTLL4, CDKL3, ZKSCAN1, BIN1, ATAT1, ANKRD29, FNDC3A, AP3S1, KIF2A, TCF25, SULT1C2, ALS2, ADAMTS13, MAN2B1, U2AF2, UBAP1, BAIAP2-DT, PRCC,
GBA2, AMPD3, DSP, TSC22D2, CERT1, ABCB7, SLC7A2, IRF1, MAMDC4, HUNK, PALMD, GORASP2, PLCB2, RARB, GLP2R, FAM149B1, BSDC1, TPD52L1, ST6GALNAC1, IDE, ITGB8, RXRA, ITIH3, ADCY5, NCOA2,
CDR2L, COL4A4, FAM3D, TCOF1, FOXH1, CYP51A1, CLCN6, DDX43, LTK, ATE1, JAZF1, USP42, IRS1, AP5S1, SEC14L6, CENPM, SNX9, CYB5D2, SMARCA2, SLC22A25, RNF169, TBX19, FUBP1, OFD1, ASB7,
NHLRC2, KDM3A, PYCR2, ZMYM2, SLC6A11, EXOC7, ABCB5, ITK, PPP1R9A, KIZ, PELP1, ZNF341, SERHL2, KLC4, DIPK1A, GHR, KRR1, JAKMIP3, STAM2, TEX29, LRRC4C, BCL7A, CCDC62, SPRED2, RERE,
DENND1A, RNF144A, SLC2A10, KDM2B, ZNF334, N4BP3, POLR3C, GAP43, MARK3, SYNCRIP, CD180, PRTFDC1, STK11, CEL, HDAC4, TARS3, EPHX2, SLC2A7, C19orf67, PDZD7, HIVEP1, SKA1, TNPO1, CLUL1, MRM2,
OVCH2, LTBP3, DENR, CERKL, USP37, DSTN, PDCD7, SHROOM4, KCNK10, PRDM10, DAPK3, DHDDS, MANBA, MAP6D1, THSD4, ANTXR2, SRD5A3-AS1, SCAMP2, RFC5, DIS3L, ATP10B, TASP1, ASB2, MAPK8IP2, TMEM181,
LHFPL5, FGD5, KDELR2, BRD10, ZFP64, ERGIC3, SSTR5-AS1, RRH, INAVA, TAPT1-AS1, ATP13A3, ANTKMT, HAVCR1, FAM162B, FOXP2, POSTN, TJP1, ACP7, SLC44A2, TADA1, STIM2, BNIPL, SETDB1, PTPRU, SEZ6,
CSNK1G2, FRYL, CHEK2, UBR2, DUSP29, EIF4EBP1, C20orf204, FBXO25, EXOC1, LMBRD1, GPX5, MAP3K15, FOXRED2, F5, INO80E, WASHC5, FSTL3, KDM2A, LMBR1, TYW1, THOC3, TACC2, TADA2A, MFSD11, SCNN1B,
RPL34, PNPLA7, NSD1, PCBP2, TBC1D23, SLC37A2, ANKRD40, KAT8, SLC4A1AP, MCMBP, ECT2, NUP98, SETD5, ADAMTS16, ITPRID2, NFE2L2, ROGDI, DIAPH1, CASZ1, RCC1L, EFCAB13, ATM, CWC15, ENTPD2, ZNF222,
CTC1, EPN2, ZBTB2, POR, FMNL1, PI4KB, NTRK3, IL3RA, PADI4, NXPH4, BRSK2, HNRNPUL1, RPAP2, IL17RE, PDCD11, ZFP37, BOLL, ANKMY1, MYO1C, GTF2H1, SDK1, FGFBP2, ARL4A, CST8, SPAG9,
TRIP12, S100A8, SCCPDH, PABPC1L, ZNF689, SORCS3, LNPEP, LEPR, HPS5, IFT122, GRASLND, ACSF3, PPP2R2A, SYNPO2, CDC42EP3, CCDC50, PABIR2, ATP5F1C, ITGB3BP, PIP5KL1, RICTOR, SLC38A7, INPP5A, METAP2, GPR107,
GSDMB, ANKRA2, VDAC2, FREM2, FRMD8, ITGAV, CRACR2A, POM121C, ALDH1L2, ESYT1, ZCWPW1, BAG1, VSIG2, RALGAPA1, LOXL2, STK32B, TMEM191C, GIT1, STK4, DENND5A, ADAMTS1, TAX1BP1, TMEM151B, ADAMTS12, PTH1R,
MRPS27, NPNT, PROSER1, MCOLN1, SLIT1, SORT1, KDM5D, GPR85, PPP1R14B, ABCA6, DYNC2LI1, TMEM258, DDX39A, SRI, AHCYL1, OAS3, RRM1, SMARCC2, ZBTB35, ORC5, UNC5A, ANKMY2, NIP7, STK17B, LRIG2,
SLC6A6, IP6K3, KIF3C, GDI2, GET4, RIMOC1, AGPAT3, IKBKE, SCRG1, USP6, C1orf54, PLXNB3, SPMIP2, TPTE2, INPP4B, GIGYF2, PRRC2C, BLVRA, ZNF570, NOL10, ARFGEF3, DEPDC4, CCDC190, PAOX, YLPM1,
IDH3G, ELOVL3, ADAMTSL1, NAXE, ARMH3, AMZ2, SUPV3L1, HEATR6, ZDHHC20, CEP72, DHX9, RRBP1, NSMCE2, EXOSC9, ZNF688, TMPRSS3, DBF4B, PANK4, PAPLN, KEL, RTCB, C20orf173, ABCC6, SLC22A31, JAK3,
LY6G5C, TTK, ASXL2, SGTA, ZMYM6, ELAVL3, WDSUB1, FNDC3B, HCK, TBC1D5, B3GALNT1, SAMD4B, TMEM221, CNIH3, RAD51AP1, ARID4A, NHLRC3, VCPIP1, EPHX1, TASOR, SPEF2, FGF11, KMT2C, SREBF2, MBP,
SLC45A1, HELLS, CCDC159, CDKAL1, CARNMT1, ZNF568, REEP3, ACACA, LRP6, NUP153, SAMM50, KDM5A, CYP2A7, CHD6, CHEK1, CDH13, SLC39A8, FBXO31, DLAT, C9orf152, PIGV, MACROD2, RAD54L, SREBF1, VPS35,
GALK2, EMID1, C15orf40, CSE1L, IKBIP, EML4, DCP2, WDR27, GOLGA6L6, SAV1, TCHP, KCNG2, PTBP1, ABCA5, PTPRR, CAP1, THUMPD2, FLT3, GRB10, ITGB6, BCO1, UXS1, RASAL2-AS1, GATAD2A, CACNA1C,
PCID2, CDCP1, KMT2E, AHCTF1, DCTN3, KGD4, SLC44A5, FLI1, SRCAP, EPRS1, GGN, QKI, TFAP4, PLXND1, GALNT11, PCDH17, TRRAP, SCARB1, ERC2, HLTF-AS1, PRMT2IP, ZNF282, CNDP2, DMRT2, ANKLE1,
ATMIN, HTR4, TBC1D31, EIF4A3, SNCAIP, IBTK, ST3GAL6-AS1, DOP1B, EIF3K, SLC25A23, IGF1R, FRY, MAF, DOCK2, BORA, EIF2AK4, ROMO1, CLLU1, MAPKBP1, NARS1, PYGM, LRP1, DSCAM, METTL5, CCDC112,
MAGI3, ARHGEF18, FAM24A, TASOR2, PRPF38A, SEPTIN6, MALT1, ZMYND8, SLC27A1, CCDC66, AZIN2, CMPK2, APPL2, PPP2R1A, NRIP3, PHF3, DEUP1, DENND5B-AS1, TMC7, ZNF385C, CTSC, GREB1L, LARP4B, DBP, NCKIPSD,
AARS2, POLR2H, TRAF7, ST7L, NEK11, TLL1, KAT7, ZHX2, NOX1, ATG101, C2orf74-DT, CEACAM20, CARS2, SLC9A8, BBS12, RRM2, NMD3, LINC02878, FCAR, EPS8L1, ACTR3B, ARFGAP2, PROS1, FAM186A, SEL1L,
TTC5, KNTC1, MYO10, NUMBL, NFS1, KCNMA1, FANK1, STK32C, DLG1, EIF2A, KLK6, KIAA1549, DDX11, FAM193A, ST6GAL2, MCTP1, DECR1, MAN2A1, HEPHL1, CFAP91, NR2F6, BCL11A, PCLO, TOMM40L, DOCK3,
LAMB3, BCAR1, CEP44, KCNN3, TBCD, LRCH2, PAPPA2, IFRD2, CDYL2, IRX2, TMPRSS9, IARS1, PDLIM1, AKAP10, USP12, FBN2, EPB41L3, ZNF831, PPFIA4, FXN, BOC, UHRF1, RTN4, ZSCAN29, PIGR,
ZP3, SLC25A12, ILRUN, TCP1, EVL, CDON, MEAK7, GPC1, EEIG2, RRP9, KLKB1, WDR43, CNTN5, AQP5, HDAC9, GALNT12, RBFA, C5orf63, SERPINI2, ITFG2, ABHD3, NDUFA1, DHRS11, MRPL47, SEMA6B,
FAP, RBM42, CORO1B, CAMTA2, HECTD1, KRT6C, WDR62, SET, DNAI3, CLSTN1, MCC, RAB12, JPH1, MRNIP, FGFR4, EFCAB5, AKAP13, FDFT1, MYH7B, TCERG1, EIF5A2, TRPT1, LDLR, ZBTB43, CUL3,
RTKN, CDH3, CORO2A, FBXO41, WAC-AS1, DRC3, RNF181, BANK1, HIGD1A, ZNF143, EYA1, PHKB, RPGRIP1, NR5A1, NAAA, STAM, SPATA6L, CEP128, ALG12, ZNHIT1, SLC4A7, ZNF432, POLR2B, AKAP8L, MMP2,
BCL2L13, ZBTB8A, RRM2B, EIF4G2, IGSF9, PSMA4, SGSM3, ATOSA, CABIN1, ZGPAT, CILK1, TRUB1, HDAC6, SRBD1, IPO7, OPLAH, CRBN, SUSD6, CXorf38, EDEM1, CIMAP3, HSD17B13, SYT14, RAD23A, EPG5,
AMFR, CFAP68, HNF4G, TMEM131, MFSD1, KRT2, SEPTIN9, PKN2, RAB40C, IFTAP, ZNF551, SMAD3, PTPRF, CUL1, TMEM87B, RASGRP3, ZDHHC21, PLCG1, C1orf35, ARHGAP10, TMEM101, UNC13C, TTC21A, CTTNBP2, RFC3,
ZNRF3, DAGLA, PACS1, RASGRP1, MYO6, COL24A1, SLC7A7, TAOK2, ATP1B3, CDHR2, LILRB2, CDHR1, SARDH, ZNF620, CBFB, PHYKPL, PPP4R1, GLMN, GRHL1, COQ4, MEF2A, DIDO1, POU2F3, TRIM66, HDAC10,
IPO8, NUP85, BRD1, ING4, SH3RF1, BRMS1, ATAD3A, MAP4K3, AKT2, AKAP8, PLXDC1, NT5DC3, SP3, IKZF3, MAP2K3, OPTN, CPA4, ACTA2, ALKBH8, FAM114A1, KLHL36, VILL, HENMT1, TOP3A, PATJ,
RBBP9, TANC1, NLRC5, ZSCAN26, EEIG1, SERPINA12, CDC42BPB, ERMAP, C19orf12, PRKCG, SUMF1, ACKR2, TM2D3, COPG1, PLXNA2, AGBL2, HEPACAM2, B4GALT4, SIRAL2, KIF22, PLAAT3, PKP1, ZBTB17, LARS1, ATP10A,
CCT8, ITPKB, CEP164, FRMD5, BPIFC, RABGAP1, ZNRF1, MATCAP2, ANKIB1, ATP2B1, CD63, ACTR2, UBLCP1, CCZ1, P4HA3, EPHA4, GSTT2, KIF5B, KCNE4, BIN2, SNX19, ANKRD26, SERPINB3, MPP3, ASF1B,
LMTK2, MTIF2, PHIP, THOP1, MMP17, ZFYVE1, ZNF669, DDX6, MINDY3, BGN, ZSCAN10, ADH1B, GLYR1, FOXN4, ALDH3A1, TOMM22, TIE1, ITGA2, RELCH, PDE7B, GLRX3, DENND2A, CD247, GDF9, FABP1,
MARVELD2, SEMA3A, GNPTG, ERC1, SEMA6A, AFP, SPPL3, PSRC1, SLC38A10, NCS1, STOX2, B4GALT6, TECPR1, GAK, ZNF57, MRPS10, ELN, SMAD2, GPHRA, RFX2, SLC15A3, NKD2, CAPN7, ALKBH7, ADAMTS17,
EPCAM, CAMK2D, NUCLEOLIN, THG1L, DSC3, PNPO, CKM, COPS4, SYNGR1, BTBD1, PRSS55, UBE2E1, NPR3, FAM149A, RAP1GAP, ABR, MGAT5, RBM48, CWH43, CFAP74, ZBP1, SPNS1, VANGL2, PLK1, CLIP1,
MYBPC2, SND1, SGSM2, KNOP1, ZNF827, SRRM2, DLGAP3, NUFIP1, APLP1, ATP13A1, MRPS22, SLC43A2, IST1, POLR3B, RILPL2, MTMR11, NDUFA10, ANXA11, SRGAP1, MAPK1IP1L, LMTK1, CDCA7L, RBMX, ZFX, ZDHHC5,
NUP58, GSS, METTL16, SC5D, IL9R, MOSPD2, USO1, CEP78, SHMT2, MIER2, SIN3A, CEP192, ADCY10, ACRBP, RHPN2, RETSAT, RNF180, GOLGA4, ZNF644, TMPRSS5, SEC61A2, AMN, GLRA2, MRPS31, GUCD1,
ZFC3H1, GOLPH3, SUSD4, PPP4R3B, RBMS2, SHH, C9orf43, PIP4K2B, FOXP1, TFB1M, HAPLN3, SCN8A, ZNF185, MICA, SLC39A12, MELTF, F2RL3, STARD7, C4orf46, COL1A2, PPL, C16orf96, LINC00574, RAB35, SLC7A3,
ZNF12, BBIP1, LRIF1, CIMAP1B, KRAS, ATF7IP2, CELSR2, AGO4, PLK3, ACP6, PES1, S100PBP, ERO1A, TEX12, NPHP4, FADS2, OPHN1, GLRX2, KIF1A, TREML4, CPLANE1, RNF220, EPB41L2, MAPK8IP3, MAP3K9,
CDC27, PSEN1, SLC22A15, PMM2, CPZ, PIK3C3, ADGRF1, FAM81A, MCPH1, RIPK3, AURKAIP1, TEAD1, ABTB2, BAHCC1, MCUB, HSPA12A, SLC12A9, TULP4, SLC8A3, PDXDC1, KIF11, NFIC, NACA, TTC17, ARHGEF28,
TGFA, NBPF3, MTDH, BZW1, BLTP3A, SEC23B, UBE2E3, ANKRD12, TRERF1, ARHGAP15, PSMC1, FAT4, OPA1, UBA2, TDRD3, AACS, GALNT17, MYCBPAP, NCEH1, DPH2, SGPL1, KIR3DL1, PLEKHA7, SLC2A13, UPF1,
GAS7, NOD2, UQCC6, BAZ2B, ACAP3, SMAD4, AHI1, CHMP5, MINK1, SLC35A3, SLC46A3, POFUT2, SMC1A, ARHGAP4, SH3BP1, CLHC1, MLLT1, SOX13, ANO8, R3HCC1L, RIOK2, TCF7L1, SCAF11, ENTREP2, SPDYE3,
RGPD3, PARD6B, PSME3, AANAT, TIAM2, FER, SLC1A1, RIC3, PLK5, CASP3, CEP135, SLC35F3, CCT5, IRX3, CFAP58, USP24, ACER3, ZNF333, CEP57L1, NKG7, CPNE3, UBAC2, ADCY9, SP100, CYTH4,
RHOT1, KCNJ3, CWF19L2, YES1, BRD7, BAG6, CSPG4, ZC3HAV1, ARC, GRAMD4, CHP2, CFAP46, FSIP1, LIN54, GMFG, COL22A1, SETX, SEC16A, CSMD1, GNB1L, RFC2, KCNH3, SLC35F1, MOCOS, ITGAL,
DSTYK, FABP5, NTNG2, FKBP15, SUGP2, AMPH, REXO5, PHKA1, NCAPG, PCSK6, SFPQ, TDRD1, ATP12A, POLA1, PBRM1, EML1, EFCAB10, XRN1, IFNLR1, CCDC88B, NUDT6, RPS11, MTCH2, FGFR2, MPIG6B,
CD207, ABHD16A, HDAC3, COL25A1, LRAT, EXTL2, NAGS, PLCH1, DDX5, NOTCH2, ZNF716, CD101, CYBB, ARHGAP24, MTUS1, CKMT1A, KIAA0319L, DRC4, IRAK2, RCAN3, FLOT2, TENM4, PIGG, HIF3A, CHADL,
APLP2, ANKRD54, HOXB9, ISM2, BUB1B, SLC19A2, FGR, CEP112, PXDN, CAMSAP2, FEZ2, E2F3, ZNF268, EXOC3, ADAM17, DUSP19, RMND1, ZFP57, ARHGEF10L, TRIM10, XPO7, STK11IP, SLC2A11, HDAC2, AGO1,
SYTL4, POLR2I, MAPK6, CDH2, XPO1, SCP2, PIEZO1, CWC22, VAV3, FAR1, ARF5, DHFR, CTDSPL, NISCH, DNAH8, TRMT5, ATP10D, THAP7-AS1, PRKCI, TPX2, C10orf95-AS1, FKBP8, MAMLD1, KRT74, FAM171A1,
MCM9, AC097374.1, BSN, DAG1, SLC24A2, SNRNP40, MAU2, NRBP1, HUWE1, LIMD1, MRPL13, GRAMD2B, PDE4A, NDUFB11, CEP20, KIF21B, RAD54L2, LGALS9C, ABL1, VPS53, GOLGA3, PRR5L, EPS8L2, ZKSCAN2, TANGO6,
DDX54, HNRNPC, KRT73, OCSTAMP, TM4SF5, C10orf88, IL36RN, SLC25A5, NCAPH2, COL9A3, SUPT5H, LTBP1, UGCG, OPN3, KSR1, NSUN6, MAPKAPK2, PHACTR2, DNAJC10, TNRC6C, PLAT, SHANK3, FAR2, TCEAL3, ANKRD16,
MBTPS2, ATG10, ZBTB11, IFITM2, SMC5, SEMA4D, PIDD1, ADAM23, ZNF843, MRPL42, TOR3A, LINC02817, EPCIP, MUC4, PHC3, DHX35, PAFAH1B3, TM2D1, NRDC, SORBS1, NDUFS7, PIP5K1C, EEA1, C1QBP, ODR4,
THADA, DNAH12, CWC25, DBN1, MRTFB, LARP1, KIF27, DENND4A, EREG, JRK, SLBP, NFRKB, KERA, NLE1, RPS23, LAMC2, FAABTP, MEI1, KDM1B, IPO5, ZNF736, HCCS, KPNA4, IFT38, TTC3,
PHF10, CACNA2D3, CNIH2, HADHB, BTNL8, RASSF2, SSBP2, ZNF107, TRIM27, NXPE3, NLRP14, SNF8, NDUFV2, TMEM143, MTMR1, LGI1, PPP1R12C, RGL1, PPP1R21, CNN2, XPR1, GBP1, ZIC4, SIK3, ZFHX3,
TTF2, TJAP1, SMG7, ACAP2, AK9, SLC33A1, SYT10, FMOD, PRPF18, IDO1, FAM13B, DAGLB, PAPSS1, KATNIP, SIGIRR, SFXN5, TM7SF3, PPIP5K2, SNTA1, EIF3I, BICC1, FANCD2, DMXL2, AUTS2, SEPTIN2,
SNHG5, TP63, PBX2, YKT6, ANAPC2, SLC22A5, APC, UNC45B, CGB7, KIF18B, FCHSD1, EML5, NAXD, TLK2, RPS3, PARD3B, ACTR3, ACBD3, ZNF462, KLK13, DLG3, ZBTB47, RASA3, ERLIN1, MTM1,
NFASC, CYP2C9, ELP4, FBXO6, USP21, ARSL, SH3YL1, PIAS4, VSTM2B, ZNF148, FBXL20, CDH7, TTC7A, TSPAN8, QTMAN, HK3, POLD2, NOMO3, CUL2, BTAF1, CRB3, ZER1, STXBP4, DNAAF10, GON4L,
ENOPH1, KRABD4, GGT7, HELB, NEU3, USP9Y, PIP4P2, MIDN, OBSCN, BLTP3B, GBP6, OLA1, NAF1, ALDH3B2, INPP1, RIC8B, PDZD2, SHMT1, TNFAIP8, PODXL2, ZNF641, LAMP5, YTHDC2, PARG, MX2,
QTGAL, ATP6V0B, KDM4C, RABGGTB, ANKFY1, VAC14, APBA1, SVIL, LIPM, VAMP4, MRPL54, PTPN2, ZFAND3, EGFLAM, TLE5, ESPL1, MUL1, GTPBP4, TRAFD1, CCDC33, KIAA1586, MCM8, ACBD4, POLR2G, PALLD,
PPARGC1B, UCKL1, TFAP2A, COL9A1, PLSCR1, MAP2K5, RBM46, WDR72, NUP93, RHOBTB1, HNRNPM, CATSPERD, GPATCH8, MEG9, TERF2, CRYBG2, ERP29, SESN3, CEP104, TRIM24, CTNNA2, RCN3, EMC7, BUB1, PNP,
SPTBN1, SUPT16H, SIAH3, MFSD12, TRA2B, U2SURP, MAMSTR, SHANK2, SCN11A, DUSP22, FURIN, LRP1B, PLA2G4A, PARP12, NAALADL2, FASN, PYGB, GLB1, TOX, ASPSCR1, NAV3, PRICKLE3, FAM234B, DESI1, SERPINB5,
SEC24A, BTBD7, TMEM63A, HOOK3, DOCK4, IMPG1, LSM1, CEP170, ZNF329, ZNF555, SMR3B, NRBP2, CHODL, APTX, PFKP, SNRPB, GTF3C1, SYT12, STPG2-AS1, METTL22, IL16, CLCN7, TUBGCP2, SLAMF1, MRPS30,
GBP5, HPN-AS1, KCP, DTX2, RPL3, CREG1, CCDC191, SPOPL, RAMP1, UBAP2, NOP58, DOCK7, PSTPIP1, STAT3, GSR, NSD3, GRAMD1A, HMBS, AHNAK, RNF149, AQP9, NECAB2, IFT140, AKTIP, BMP3,
CDC42BPG, HLA-DMB, PROSER3, MED25, CACNB3, PDCD2, STOM, TMCC1, PNPT1, ALG8, USP45, FUT3, DAW1, CDK5RAP1, PTPRG, INHBE, SLC15A1, NT5DC1, COX7A2, FRMPD2, TYW1B, NFIA, SEMA5B, ZNF142, CSTF3,
INCA1, MFSD8, PIK3CB, DDX19B, CYB5R5, PKM, EBPL

Further genes annotated to more specific terms (142):
ACOD1, ADCYAP1, ALDH2, ANXA1, ATP1B2, AZGP1, AZIN1, B2M, BCL2, BECN1, BIRC3, BIRC7, BLVRB, BMI1, BMP6, BST2, CA1, CA12, CALR, CASP8, CCHCR1, CCND1, CDKN1A, CDKN2A, CDKN2B,
CFL1, CHRNA5, CHRNA7, CHRNB4, COL14A1, CRABP1, CREBBP, CRTC1, CSF1R, CSTB, CXCR4, CYP19A1, CYP1B1, CYP26A1, CYP26B1, DAB2IP, EFNB2, EHMT1, EMX2, EPHB4, ERCC1, EZH2, FAS, FBXW7, FES,
FKBP1A, FOXA1, GHRL, GLO1, GPX7, H19, H2BC14, HEIH, HIF1A, HMGN5, HOXB7, HSPA5, HTRA1, IDH2, JAK2, JUNB, KDR, KRT13, KRT14, KRT16, KRT17, KRT19, KRT7, LTA, MAD2L1,
MALAT1, MAP2K7, MAP3K1, MBD4, MIR10A, MIR127, MIR193A, MIR217, MIR31, MIR31HG, MIR423, MIR432, MIR4458, MIR494, MLH1, MMP14, MMP9, MT1X, NELL1, OGG1, PAGR1, PFN1, PLCE1, PSMB9, PSME1,
PSME2, PTGER2, PTGER3, PTGER4, PTGES, PTGS2, RB1, RHBDF2, RNF6, RUNX1, RUNX3, SALL4, SFN, SLC16A10, SLC39A6, SLC52A3, SLC7A5, SMO, SOCS1, SOD2, SOX2, SPART, SPEN, STING1, SULT1A1,
TAGLN, TAP1, TAP2, TCN2, TERT, TET2, TET3, TLR4, TNFRSF10A, TPI1, TPM1, TPM2, TXNDC17, VDR, VENTX, WRAP53, ZCCHC12
